Organism: Mus musculus (genes given as human orthologs)
Source: Harmonizome dataset Allen Brain Atlas Adult Mouse Brain Tissue Gene Expression Profiles
Set type: tissue
Association: gene-tissue associations by differential expression of gene across tissues
Measurement: gene expression by in situ hybridization

High expression (862):
CAMKK1, TFIP11, KIFBP, AUTS2, BTBD3, ELK1, SNRNP40, EHD3, HNRNPAB, PCDH20, RPL7, PCGF6, WASF1, EIF3E, CYTH1, IL1R1, CHTF8, KCTD4, RLF, SH3GL1, QRICH1, TDO2, PGBD5, TASOR, DHX33,
CDH9, RFX3, ROGDI, RHOB, MAP3K4, SLC39A6, ACTR3, SPNS2, RPL22, DOCK10, IL1RAP, PSME3, AK5, SLTM, MMD2, PSMC3, ANXA11, TRRAP, TNRC6C, KCNJ6, PPFIA2, PIP5K1B, KBTBD7, COX20, HEBP1,
C21orf91, EPHA7, CPOX, ORAI2, SYNCRIP, IPPK, RNF19A, CLSTN2, PRDM5, CRLF1, MFAP3, NUP188, EDEM2, C2CD5, AGO1, CDK14, MIB1, GLIS3, KCNG3, YIPF1, LCT, GSE1, PAQR9, RBM15, CLOCK,
VPS13C, MRTFA, NCOR1, GMPPA, IP6K1, ISLR2, CCDC85A, PROX1, FAT4, LRRTM4, DSP, SIRAL2, NSD3, FOXK1, NTNG2, CYS1, PITPNM2, DGKH, ELFN2, TNR, ZFP90, CAMK2B, VCF1, SMAD3, NHSL1,
TNIK, C1QL2, MATR3, SMOC2, SPATA2, LRATD1, RRAS2, SLC35F3, EIF4E3, MAP2K1, DPH1, KAT7, MAPK3, TLE1, GGA1, SORBS1, NFIB, RPS15A, NCOR2, PORCN, ARRB2, RAB2A, CDK12, LINGO2, RASAL2,
MTMR12, BTBD9, FBXO34, IQGAP2, FYN, AKT3, NOP58, ABI1, TELO2, RETREG2, NAA40, CUL9, MPV17, SKIC8, TNKS2, RPL4, FHIP1A, ZHX2, RHPN2, CBLB, GRIN2A, CTTN, MAP3K2, FBXO41, SIPA1L3,
NMT1, SEMA5A, PLEKHA2, MINDY3, MICALL1, OGA, CARMIL1, LGI1, RBM22, HDAC1, SLC44A5, NFIX, KLF13, ZFPM2, TRPC6, UNC5A, MTA2, SLC26A4, MYCL, LYST, MTMR1, TSC2, XPR1, SRSF10, STIM2,
SLC4A7, SPIN1, PCDH19, CFP, CPSF6, ABCE1, ZNF292, PDCD4, CLVS2, RACK1, FAM216A, KDM7A, AHCYL2, FAM135B, RAB3IP, TFF1, ABR, GPC4, RNF114, LIN7C, MTFR1L, MSL2, RNF10, PPP1R1A, CCBE1,
EDC4, GABRR2, CERS6, TNFRSF25, SNTB2, COG4, CBX6, GALNT17, NCOA1, CNNM1, SFMBT1, EIF4A1, EHD1, RPS10, STX6, NR3C2, PABPC5, EID1, NT5C1A, PLPPR4, GNG10, SDCBP, ZNF646, RAP2A, ADAMTS17,
ERC2, UBE2E2, CRISPLD1, PAPOLG, ELP2, CTDNEP1, CACNG8, TADA1, AMER3, PPP6R3, CTDSP2, KCTD13, EPHA4, SH3BP5, CERS1, DARS1, FBXW11, ZKSCAN1, TCP11L2, DAGLA, SYT17, HAUS5, SERBP1, PIM2, ST6GALNAC3,
SNTG1, RAB11FIP2, SHISA6, KCTD6, ATP13A1, NGF, ST7, PER3, SP3, GPC2, CDC23, ACAP2, LRFN2, MTA1, MMP16, NME7, STXBP5, RPS17, ARHGAP39, MPDZ, MED12L, DAPK1, NAA35, CSTF1, ZNF189,
RALGAPA2, SEC23IP, JPH1, DERL1, BMS1, CSTF2T, SMARCAD1, ZMYND11, MAP3K12, FAM220A, GTF2A1, CIITA, GPD1, TENT4A, ZNF148, POLR2A, SLC7A14, PIK3CB, WNT7B, RIPOR1, ARHGEF25, GGT7, PYGO1, PTPRA, GABRB3,
FAM163B, SYCE2, PRR29, ITGA7, WDR13, STOX2, PABPC1, RASL10A, CACNA1H, ZRANB1, RAB8B, FYCO1, RAMP1, SAFB2, XRN1, ECHDC2, MAPK7, INTS10, RBM12B, NLGN3, TRIM44, IQCC, MTG2, TMED9, RCHY1,
GLO1, LRP1B, SLC30A3, ETF1, STAG1, NBEA, TOR2A, SOWAHA, MED25, NVL, SF3B3, ACVR1, RAPGEF2, NR4A3, DSCAML1, LONRF3, SYNPR, ARSB, SEC11A, ZSWIM8, KPNA4, NRP1, RAPGEF5, SUZ12, HTR4,
NSUN7, SLIT3, SGSM2, DBN1, CMIP, STXBP6, MRPL11, NSMF, MED13, PRDM2, ABI2, CNKSR2, TCF20, PPP1R13B, IFT20, RNF4, EXD2, NTF3, RHOT2, CYP7B1, PDZD8, NOTCH1, TOMM34, NOCT, ADD2,
ATP13A3, LUC7L2, PPP1R10, SPTBN1, NADK, HCFC2, CBFB, SFSWAP, MRI1, TTC5, FOXO1, TOR1A, SF3B2, FAM117B, ZNF668, MCM6, PIK3R2, UBE2B, ABHD17C, SLC36A2, DEUP1, EGLN1, TAFA2, TAB2, DDHD2,
SNRPD1, NET1, GDF1, TUBGCP2, DLG3, SIAH1, CXCL12, FAAH, PPP1CB, ZBTB16, CSNK1G1, MAS1, UBE2G2, CDC42SE2, BTAF1, FLAD1, SENP3, HNRNPM, MTERF4, ADCY1, DAB1, RBM10, RPRD1A, UHRF2, CAMTA2,
ZSWIM4, SEC14L2, POMGNT1, WDR19, TRIT1, TYK2, YTHDF1, GFOD1, RPL11, ORC6, MTDH, ZEB2, ROBO3, KLHL3, HNRNPK, KCNS2, PLEKHG5, GNG2, DCC, KPTN, TIA1, FERRY3, NPTX1, CELF3, DYRK1B,
SCN3B, EI24, SRSF6, SYT14, MAZ, COMMD3, POLG, DLG4, AK4, KCTD12, ING4, SLC25A51, GRIN2B, PRICKLE2, ADAMTS20, ZNF106, SIPA1L2, B4GALT4, SREK1, SRI, WDR26, SLC16A7, CSTF3, FAM131A, CDC26,
JPT1, PDE4DIP, SLC6A15, SSNA1, DENND2B, PPIB, LIN37, PARP1, CADM2, PALMD, SHPRH, RPS7, H2AC4, POLR2G, TPST1, TUB, ARHGAP20, MITD1, RPS14, KMT2C, PCNX1, ATP6V1D, EPN2, IST1, CDK9,
RECQL5, NFIA, SSB, DDX6, GPD2, SLC66A2, TTC13, YPEL4, FAM32A, ASPHD2, GTPBP1, H2AC25, C8orf34, INTS6, MRPL53, SDCCAG8, MARK2, KSR1, SSU72, B9D2, PIP5K1A, KIF1C, LRRN2, SOBP, BOP1,
TIPE3, NCOA3, MICAL2, DOT1L, FOXRED2, CFAP90, PSMA1, PCMTD2, GATB, ZFR2, VSTM2B, UXS1, OTUB2, VPS13B, NPRL3, CDON, SKI, FAM167A, UBA2, ADNP, USP12, RNF182, KDM2A, PCCB, XRN2,
KDM5B, CNBP, SETD2, DIMT1, PHIP, SRCAP, MCU, CD109, EXOC4, CCDC66, LRRC57, THBS3, RANBP6, NCALD, ARAP2, HSF1, SLC29A4, MBD2, TRIM11, GSPT1, GATAD2B, CDADC1, NRG2, UPF1, TRMT61A,
MORC3, EML5, ALDOA, SHC2, NUP62, JRKL, DCPS, MICU1, GNAQ, CD8A, H2BC4, KCNIP2, DGKD, DKC1, CTSA, ZC3H11A, RSF1, RTF2, IL12A, TGFB2, CEL, THAP11, BABAM2, YME1L1, ELMO2,
LHFPL2, CACNA1D, SPATA13, PRRC2C, SPSB1, ARFGEF3, WDR62, WDR12, PABIR1, MRPL30, PCSK5, RAB40B, TM9SF3, FBXW4, DCAKD, RIMBP2, ZBTB20, WIPI2, SLK, FOXN2, RPS12, ZMYM4, ANKRD46, MMD, ZNF277,
ST6GALNAC6, TRPS1, GABPB2, CCDC43, ENC1, CBFA2T3, SPINK8, CTTNBP2NL, FGF13, ZNF672, COLGALT1, PWWP2A, IP6K2, PARP6, SERTM1, FMN2, PHYHIPL, MALT1, CIPC, GOLGA2, GABRA5, NCAPD3, HABP2, CHRD, FAM114A2,
CBL, AP5Z1, PCDHGA1, PRRC2B, ACTL6B, LMAN2L, WDR82, GRIK2, BDNF, HERC1, SUSD4, CA12, SEPTIN5, CRTC1, ZNF644, OLFM4, TRPM3, AGAP2, PSPC1, UBALD1, PTPRO, MBTPS2, SKIC2, TMEM150C, MYO5B,
NEU1, OGFRL1, PDPK1, MEAF6, NPY2R, SMARCD2, RNF167, ARF3, P4HA1, SPG21, ZNF652, IFT46, CEP85, CHST15, LUC7L3, ARPC1A, CEMIP, GPBP1, UBE2D1, TIAM1, ITCH, SLC9A2, NSMCE3, RNF169, DSTYK,
LATS2, ST18, DGKG, PKP2, FOXG1, SMAD4, PTCHD4, ACIN1, DPM1, GRIA1, TRIAP1, XPA, KIRREL3, RNF126, NASP, DCAF7, EMG1, SYBU, ZGPAT, U2AF2, PALM, SRSF7, BORCS5, GBA2, PCDHGA4,
KAT6A, TOPORS, ZHX3, USF2, LZTS3, ATP6V0A1, UBTF, FGF17, PNCK, PFAS, PI16, ARID1B, DHRS7B, CNIH2, HMGN1, SBF2, CMTM8, PHF21A, ZNF597, CRKL, STARD13, TMEM200A, SUGP2, RPTOR, RPL31,
EIF3M, OVCA2, MEF2D, WDR77, PPP1R17, MLST8, EIF3C, KDM4C, PDIA3, CLCN3, DIDO1, CNRIP1, STRA8, NDUFAF3, TAOK1, AP3B1, RIC1, MRPL3, PBX2, BANP, ZC3H3, NUDT13, DDX18, RSL24D1, CD200R1L,
PKIA, PRRC1, ACOT2, CPPED1, ZNF560, TTC28, NRN1, PHF14, CCDC51, CD40, HPCA, GRIA2, GASK1B, WSB2, PLPPR1, MED29, CPEB1, DDN, MFSD2A, GRIK5, UTP4, EYA1, KCTD5, RPL18A, BCL7A,
ODR4, VPS26C, ARPC2, SLC35G6, NUP107, SNX2, MTMR3, ARPC5, DNAJA4, COPZ1, NT5DC3, PPP6R1, MYLK3, SBF1, C11orf68, CFAP45, SEC14L1, PCDHGA5, AKAP11, RAD52, ACOT13, RMND5B, ARL15, ZNF664, BAG4,
TMEM106B, RPS6KB1, ZER1, OSTM1, SLC25A16, HTR3A, PDS5A, C8A, WBP11, OLFML2B, PHRF1, ANKS1B, ANK3, HSPA2, ARFGAP1, CPSF7, RPL5, BRD2, PGAM5, FLRT3, ITPRIPL2, PHYHIP, TSPAN33, CRAMP1, C1RL,
NEURL1, DOHH, PCDHGB2, AHDC1, TNMD, RFLNB, DNAJC14, GPRIN1, EZH1, EFHB, SEC13, SHKBP1

Low expression (677):
EPB41L3, FKBP6, MICAL3, NTRK2, FAM219B, PDE6D, MT-ND3, RTL8B, ASTN2, LGMN, GRM3, SPOCK2, STMN2, FLYWCH2, SLC30A9, GRIA4, KCNT1, ABCA2, OMG, RIMS2, APP, RAP1GDS1, RASSF2, STXBP1, PTN,
SCRN1, DCAF12L2, IGSF21, CPE, HOXD8, GOT1, RASA4, ADAMTS4, CLSTN3, ANKRD2, MAP6, IFNAR1, TRAF5, EFNA5, YARS2, PODXL2, MMP27, FAM20C, APBB1, GAP43, FGF12, DNAH14, IL22RA1, CHD6, DMAC2,
TIFA, CDH18, APC2, NAP1L2, RCAN2, SORCS1, COL16A1, RIPPLY3, MCF2, TAS2R41, HOXC6, PAIP2B, NTM, LRRC8A, CHRM2, HIP1R, SDF2, NDN, PLP1, CCDC81, BSG, TAS2R40, HSPA4L, ENPP2, SCG5,
CNTFR, PIK3C2B, SEZ6L2, CHGA, BCAP31, ZNF595, TCF25, TPH1, TMEM94, COL24A1, P3H4, REEP5, VPS37A, OLIG2, KAZN, LIPE, HOXD9, AIRE, SLX4IP, HLX, CDS1, GFI1, HABP4, SERPINE2, DRC4,
STMN3, FLII, NHERF2, OAS2, KIF5A, SLC10A7, HAGHL, GABRA3, NCAPG, ARL2, NDUFA6, FBXO2, COX6B1, SIRT2, CACNA2D2, PLK3, FBXO3, TMEM185A, DMRT3, OGFOD3, CDHR3, LOC81691, ZNF208, PRUNE2, PIGZ,
NAP1L5, PLD1, CADM4, MMRN2, CCR6, NTF4, GARIN2, LAMP1, DPYS, NSUN6, IFT27, ATF4, UGP2, TCEAL7, LANCL1, SLC25A3, WHRN, UTRN, NDUFC2, CUL5, IL36R, SRGAP2, ATP2A2, TBC1D4, BCL2,
UBR4, ATP8B2, S100A6, GLB1L, SULT4A1, SCNN1G, PLLP, TMEM163, CASKIN2, DENND2C, CATSPER2, SPOCK1, ANAPC2, HHATL, CDYL2, CDH7, CST9L, SLC9A1, CER1, MAPK6, CTSB, SCAMP3, ISG15, EML1, HDAC11,
EIF4G2, CORO2A, HCRTR2, BMAL1, PEX5L, RABAC1, ATP1B3, CD48, MEP1B, HS6ST2, RND1, COX6A1, SMPD1, GPR6, FOXD2, SARS1, FBXO44, SIK3, ANK1, CNIH1, ATP6AP2, MYH14, MRGPRX2, ATP6V1C1, SRD5A2,
EPPK1, DCT, TRPM2, PAX7, CUX2, NOC3L, PTPRM, CNDP1, KIAA0930, MACROH2A2, BRINP3, SNURF, CHCHD10, IGFBP7, DRAM2, ANGPT1, SLC16A5, MYOM3, CCL1, PAK1, SCP2D1, VGF, KLF7, GLRB, RNF138,
ARHGEF15, TRIM66, DNAAF9, CKB, ETFRF1, INSL6, FNBP1, GOT1L1, NCOA7, ABCA3, SPDL1, GNPDA2, ARHGEF12, POLK, ELOVL1, CYP39A1, ADSS1, SLC25A11, SESN3, SLC20A1, ZDHHC12, KRT26, HMGB4, SLC23A2, MARS1,
DDHD1, RESP18, SYCE1, FANCD2OS, DYNC1I1, HSF4, SEMA6A, PLCB4, LRRC27, TMEM45A, NUDT18, TTC39A, FKBP2, TLX2, C1orf146, PIP4P1, VTA1, ZDHHC9, CA8, GNG11, SH2D1B, ITGB4, MYOT, GRIP2, RHOG,
GALNT12, HSPA5, PEX2, ZNF385A, RNF152, CLCN6, IGSF6, ELAVL2, FKBP11, SLCO1B3, OSER1, RALGDS, TSPYL4, HES7, ETNK2, RORC, ITGA2B, ZDHHC19, SHC3, SYTL2, ITPR3, LITAF, CDC42EP3, SMC1B, MTMR7,
KCNJ14, FXN, LRP3, CTSV, TUBA1B, NRSN2, BLVRA, FAM174C, LOC728392, ANGPTL2, MAPK12, FAM111A, BMX, ORMDL2, NUDT4, MAT1A, MOK, DLX1, FDPS, NDRG2, DNAJC21, TRAPPC4, GAS6, EPM2A, SLC5A12,
PTGER2, SERPINI1, RNASE6, CAMKMT, AANAT, PLEKHB2, KIAA0513, BPGM, TMEM63A, GHRL, GRB7, SLC8A3, ERP27, SGSM1, NDUFB8, SPATA16, ABCC12, PPP3R2, WDFY3, C4orf33, HGF, ETHE1, GTF2IRD1, CAMSAP3, ANXA4,
PLCD4, DLST, CCDC54, DUSP10, TNFRSF8, ATP5MF, FFAR4, VDAC1, ACAP1, SCYL1, HCAR2, RBM19, ELP3, ACHE, GPX4, PPP2R5B, MYH7, DNLZ, PACC1, C16orf54, AOC3, KIF1A, ABHD8, LPIN1, SLC12A3,
TSC22D1, ABCB9, SNX8, LGR5, BHMT2, ABHD11, ITGA10, DNAAF11, ALMS1, SYNGR1, WWOX, RCN2, GHDC, APLP2, CCNO, DYNC1LI2, NCOA2, ALG14, KIFC2, ENPP6, REEP1, GJD4, ACSL5, HOXA5, VEGFA,
GPR156, RND3, LY96, BMP5, NUDT7, GNL3L, SPATA31F1, CNGB3, MCRIP2, DPP10, P2RY2, ANKFN1, RANGAP1, TEAD4, HELB, ASB10, LRRC1, ENTPD1, RGS7, TIGD4, CD99L2, SLC12A1, ARL8A, EHF, MYO10,
GPR174, TAAR5, PSAP, CNTNAP2, SPTLC2, MDH1, SIT1, IRX3, SEPTIN4, ZNF175, SHISAL2B, HES6, CFAP263, DYNLT5, APBB3, RAP1GAP, MTBP, BBC3, UPK3B, FBLN7, SMARCD3, KLHDC2, CYP4F8, SPIRE1, THTPA,
MEFV, TMEM97, JAM3, SLC27A4, OPRL1, BNC2, GPX2, S100B, KCNMB1, DNAI7, TMEM65, ACLY, SLC7A10, ARRB1, IFT172, GPR143, BRCA1, BFSP1, DYNLT4, BRD8, GBP6, PLB1, CSTF2, TMCC2, ENTPD3,
AGTR1, GARS1, ARHGDIG, CD81, GOLT1B, KANK4, BDKRB2, PITPNM1, TACR3, LCORL, CCDC136, FHOD3, HDAC5, DAD1, ADAM23, CTNNA3, STMN4, PPWD1, TMEM41B, SMURF1, RSAD1, KANK1, TEX12, ATXN2, OR4K1,
NYNRIN, PI4K2A, FANCM, HIVEP1, MAGEB1, HNRNPR, VAT1L, RRAGC, BSCL2, LRRC49, MDGA1, FCAMR, ARHGEF10L, FLYWCH1, TRMT1L, VWA5B2, ADAMTSL2, BRSK1, EEIG1, DUSP26, PGAM1, SAMD4A, SZRD1, BEND5, ADAMTSL3,
ECSCR, SMAD7, GMNN, SSPOP, ZNF639, ADAMTS10, MBP, MAP3K9, KGD4, ATG16L2, VEGFB, TLR1, SMIM14, GARNL3, ANXA9, EFHD2, MATN3, IGFBPL1, TSC22D4, TMEM184B, SPP1, PPARGC1A, CD1D, PLCXD2, MAGEE1,
YIF1A, AMOTL1, ART3, ZC2HC1C, CEP170B, LEPROTL1, MSLN, SOX17, SCN9A, LNPK, GIMAP8, LMTK1, STK31, PTGDS, EFCAB14, IDO1, CRISP2, SACK1B, SOX10, RUSC2, CDHR2, BPIFB6, TUBA3E, MMACHC, INPP5F,
NPFFR2, PROKR2, IER3, TMEM50B, MAPT, TMEM273, TTLL1, SLC25A12, LIMS1, SCGB3A2, NOL12, TUBB2A, SPACA4, FADS3, EVL, ELMO1, MOGS, RASGRP2, RAN, SERINC3, TAF4B, NOVA1, ETNK1, GPX5, PDLIM7,
SF3A1, PACS2, TIMM22, SLC16A3, EXOSC5, FA2H, SCOC, LIPT1, ZNHIT1, SLC13A1, CMA1, CCR2, TNFAIP3, SERPINA5, XIAP, GJD3, ARL4C, DNAJC15, CLEC11A, PAFAH1B1, MMP1, ANGPTL3, SLC4A3, DNMBP, SH3PXD2B,
TFPI2, TXN, PBX3, LRRC26, PIDD1, MEGF8, ESRRG, ABTB1, CRABP1, SCARB2, ZMPSTE24, SEMA3A, QKI, PVALB, MEI1, ALOX5, GATA3, RUSC1, PDCD11, IGSF9B, CD180, DNAJB12, GABRQ, SH2B2, SERPINA11,
TSPAN12, PAX8, PFKP, PRR5L, CPA6, SLC25A10, RAB22A, DGAT1, SGK2, OR2T8, ANXA5, HIRIP3, KLC1, MRPL37, FSD1, SGSM3, MEST, DIP2A, DISP2, YWHAZ, CYSLTR1, MRGPRD, UBAP2, OR13A1, AQP2,
E2F1, SMIM20

Gene list: granule cell layer of the DG
